microRNA set: gland morphogenesis (GO:0022612)
Species: Mus musculus
Database: miEAA, GO Annotations indirect mature

microRNAs (48):
- mmu-miR-195a-5p
- mmu-miR-467f
- mmu-miR-758-3p
- mmu-miR-429-3p
- mmu-miR-466c-3p
- mmu-miR-466p-5p
- mmu-miR-503-5p
- mmu-miR-466d-3p
- mmu-miR-1198-5p
- mmu-miR-466p-3p
- mmu-miR-466n-3p
- mmu-miR-181a-5p
- mmu-miR-1b-5p
- mmu-miR-494-3p
- mmu-miR-511-3p
- mmu-miR-582-5p
- mmu-miR-669m-3p
- mmu-miR-497a-5p
- mmu-miR-466o-3p
- mmu-miR-340-5p
- mmu-miR-329-3p
- mmu-miR-466b-3p
- mmu-miR-297b-3p
- mmu-miR-466a-5p
- mmu-miR-466i-3p
- mmu-miR-34a-5p
- mmu-miR-466k
- mmu-miR-466i-5p
- mmu-miR-210-3p
- mmu-miR-466e-5p
- mmu-miR-466l-5p
- mmu-miR-362-3p
- mmu-miR-669f-3p
- mmu-miR-3105-3p
- mmu-miR-1187
- mmu-miR-449a-5p
- mmu-miR-3098-3p
- mmu-miR-466m-3p
- mmu-miR-204-5p
- mmu-miR-467g
- mmu-miR-338-3p
- mmu-miR-466a-3p
- mmu-miR-1904
- mmu-miR-466e-3p
- mmu-miR-466d-5p
- mmu-miR-16-5p
- mmu-miR-466f-3p
- mmu-miR-15a-5p
